Gene list: six6
Species: Homo sapiens
Database: Harmonizome dataset GeneRIF Biological Term Annotations
Description: SIX homeobox 6. The protein encoded by this gene is a homeobox protein that is similar to the Drosophila 'sine oculis' gene product. This gene is found in a cluster of related genes on chromosome 14 and is thought to be involved in eye development. Defects in this gene are a cause of isolated microphthalmia with cataract type 2 (MCOPCT2). [provided by RefSeq, Jul 2008] (NCBI Entrez Gene Database, 4990)
Set type: biological term
Association: gene-biological term associations from literature-supported statements describing functions of genes
Measurement: association by literature curation

Genes (3):
SIX6, OTX2, SIX1
